formin-nucleated actin cable
Candida albicans SC5314, Gene Ontology annotations

An actin filament bundle that consists of short filaments organized into bundles of uniform polarity, and is nucleated by formins. In fungal cells, myosin motors transport cargo along actin cables toward sites of polarized cell growth; actin cables may play a similar role in pollen tube growth.

Identifier: GO:0070648
Parent terms: is a parallel actin filament bundle
Aspect: cellular component
Evidence codes: IEA electronic annotation

Genes annotated directly (2):
- SAC6 (fimbrin): located in, IEA
- TPM2 (tropomyosin): located in, IEA
